Organism: Danio rerio
Source: Alliance of Genome Resources disease annotations
Evidence codes: IEA electronic annotation

Associated genes (1):
- atp8b1 (ATPase phospholipid transporting 8B1): implicated via orthology, IEA based on ATP8B1 (Hsa)

Disease: benign recurrent intrahepatic cholestasis 1
A benign recurrent intrahepatic cholestasis characterized by typically autosomal recessive inheritance that has material basis in mutation in the ATP8B1 gene on chromosome 18q.
Identifier: DOID:0070231
Synonyms: BENIGN RECURRENT INTRAHEPATIC CHOLESTASIS TYPE 1; BRIC1; BRIC type 1; Summerskill syndrome
Parent terms: is a autosomal recessive disease; is a benign recurrent intrahepatic cholestasis
